Organism: Rattus norvegicus
Source: Gene Ontology annotations
Aspect: biological process
Evidence codes: IEA electronic annotation; ISO sequence orthology

Genes annotated directly (3):
- Isl1 (ISL LIM homeobox 1): acts upstream of or within, ISO
- Isl2 (ISL LIM homeobox 2): acts upstream of or within, ISO
- Tbx20 (T-box transcription factor 20): involved in, IEA; ISO

GO term: visceral motor neuron differentiation
The process in which neuroepithelial cells in the neural tube acquire specialized structural and/or functional features of visceral motor neurons. Visceral motor neurons innervate glandular targets and are responsible for transmission of motor impulses from the brain to the periphery. Differentiation includes the processes involved in commitment of a cell to a specific fate.
Identifier: GO:0021524
Parent terms: is a spinal cord motor neuron differentiation
